Organism: Homo sapiens
Source: DSigDB
Evidence: PubChem bioassay activity

Targets (5):
- NFE2L2 (NFE2 like bZIP transcription factor 2): Ratio Potency (uM) 13.4096 uM
- PPARG (peroxisome proliferator activated receptor gamma)
- ESR1 (estrogen receptor 1): Potency 15.1788 uM; Ratio Potency (uM) 24.0568 uM
- NR1H4 (nuclear receptor subfamily 1 group H member 4): Potency 26.9921 uM; Ratio Potency (uM) 26.9921 uM
- NR3C1 (nuclear receptor subfamily 3 group C member 1): Potency 10.7458 uM

Compound: Tetrac
